Organism: Homo sapiens
Source: MSigDB 2026.2.Hs, BioCarta pathways

Members (8):
- SLC25A11 (solute carrier family 25 member 11)
- PC (pyruvate carboxylase)
- MDH1 (malate dehydrogenase 1)
- ME1 (malic enzyme 1)
- ACLY (ATP citrate lyase)
- PDHA1 (pyruvate dehydrogenase E1 subunit alpha 1)
- CS (citrate synthase)
- SLC25A1 (solute carrier family 25 member 1)

Gene list: BIOCARTA_MALATEX_PATHWAY
Shuttle for transfer of acetyl groups from mitochondria to the cytosol
